DNAJC30
Homo sapiens, miEAA, miRTarBase mature

microRNAs (25):
- hsa-miR-6727-3p
- hsa-miR-5006-3p
- hsa-miR-3191-3p
- hsa-miR-204-5p
- hsa-miR-92a-3p
- hsa-miR-3144-5p
- hsa-miR-4722-3p
- hsa-miR-29b-2-5p
- hsa-miR-6752-3p
- hsa-miR-6832-3p
- hsa-miR-623
- hsa-miR-7113-3p
- hsa-miR-6810-5p
- hsa-miR-30d-3p
- hsa-miR-4446-5p
- hsa-miR-4755-5p
- hsa-miR-32-5p
- hsa-miR-5189-3p
- hsa-miR-211-5p
- hsa-miR-4652-5p
- hsa-miR-92b-3p
- hsa-miR-3127-3p
- hsa-miR-30e-3p
- hsa-miR-30a-3p
- hsa-miR-6756-3p
